Organism: Homo sapiens
Source: Enrichr library lncHUB lncRNA Co-Expression
Set type: genes whose expression correlates most with the named gene across public RNA-seq samples
Resource: https://amp.pharm.mssm.edu/lnchub/

Genes (100):
- FRMD4A (FERM domain containing 4A)
- DZIP1 (DAZ interacting zinc finger protein 1)
- CCDC50 (coiled-coil domain containing 50)
- KSR1 (kinase suppressor of ras 1)
- TRPV4 (transient receptor potential cation channel subfamily V member 4)
- COXFA4L2 (cytochrome c oxidase hypoxia associated subunit FA4L2)
- DNAJC18 (DnaJ heat shock protein family (Hsp40) member C18)
- BNIP3L (BCL2 interacting protein 3 like)
- PRR3 (proline rich 3)
- GPSM1 (G protein signaling modulator 1)
- RGL1 (ral guanine nucleotide dissociation stimulator like 1)
- ARL10 (ARF like GTPase 10)
- WDR91 (WD repeat domain 91)
- PCDHB6 (protocadherin beta 6)
- NRSN2 (neurensin 2)
- CD200 (CD200 molecule)
- GPR173 (G protein-coupled receptor 173)
- POFUT4 (protein O-fucosyltransferase 4)
- GAREM2 (GRB2 associated regulator of MAPK1 subtype 2)
- UPK3B (uroplakin 3B)
- SIRPA (signal regulatory protein alpha)
- KAZN (kazrin, periplakin interacting protein)
- NLGN1 (neuroligin 1)
- MAML2 (mastermind like transcriptional coactivator 2)
- TLCD5 (TLC domain containing 5)
- MSANTD3-TMEFF1 (MSANTD3-TMEFF1 readthrough)
- ANGPTL4 (angiopoietin like 4)
- SLC15A4 (solute carrier family 15 member 4)
- TRIB2 (tribbles pseudokinase 2)
- CDK2AP1 (cyclin dependent kinase 2 associated protein 1)
- FMNL3 (formin like 3)
- KDM4D (lysine demethylase 4D)
- COPS8 (COP9 signalosome subunit 8)
- GALNT14 (polypeptide N-acetylgalactosaminyltransferase 14)
- SPIRE1 (spire type actin nucleation factor 1)
- TRO (trophinin)
- PCDHGA1 (protocadherin gamma subfamily A, 1)
- SLC35F1 (solute carrier family 35 member F1)
- IGSF11 (immunoglobulin superfamily member 11)
- SLC2A5 (solute carrier family 2 member 5)
- SOX14 (SRY-box transcription factor 14)
- ZNF395 (zinc finger protein 395)
- IKBIP (IKBKB interacting protein)
- C1GALT1C1L (C1GALT1 specific chaperone 1 like)
- SLC6A8 (solute carrier family 6 member 8)
- ANKRD33B (ankyrin repeat domain 33B)
- HPCAL1 (hippocalcin like 1)
- CHST3 (carbohydrate sulfotransferase 3)
- DARS1 (aspartyl-tRNA synthetase 1)
- PCDHGA5 (protocadherin gamma subfamily A, 5)
- MYO3A (myosin IIIA)
- PLPPR5 (phospholipid phosphatase related 5)
- GAL3ST1 (galactose-3-O-sulfotransferase 1)
- EGLN3 (egl-9 family hypoxia inducible factor 3)
- LIX1L (limb and CNS expressed 1 like)
- ANKRD6 (ankyrin repeat domain 6)
- SRGAP2B (SLIT-ROBO Rho GTPase activating protein 2B)
- DIP2C (DIP2 acetate--CoA ligase C (putative))
- SEMA5B (semaphorin 5B)
- SYDE1 (synapse defective Rho GTPase activating protein 1)
- RELB (RELB proto-oncogene, NF-kB subunit)
- NLGN2 (neuroligin 2)
- FBXO16 (F-box protein 16)
- PCDHGA3 (protocadherin gamma subfamily A, 3)
- ARL2BP (ARF like GTPase 2 binding protein)
- PCDHGA8 (protocadherin gamma subfamily A, 8)
- KRABD3 (KRAB domain containing 3)
- VCAM1 (vascular cell adhesion molecule 1)
- GPR85 (G protein-coupled receptor 85)
- SOX6 (SRY-box transcription factor 6)
- SRGAP2 (SLIT-ROBO Rho GTPase activating protein 2)
- SORCS3 (sortilin related VPS10 domain containing receptor 3)
- CDK18 (cyclin dependent kinase 18)
- ARK2C (arkadia (RNF111) C-terminal like ring finger ubiquitin ligase 2C)
- PCDHGB4 (protocadherin gamma subfamily B, 4)
- ENPEP (glutamyl aminopeptidase)
- ENPP3 (ectonucleotide pyrophosphatase/phosphodiesterase 3)
- KIF3C (kinesin family member 3C)
- PFKP (phosphofructokinase, platelet)
- KIRREL1 (kirre like nephrin family adhesion molecule 1)
- CD70 (CD70 molecule)
- LINGO1 (leucine rich repeat and Ig domain containing 1)
- PPFIA4 (PPFI scaffold protein A4)
- FBXO17 (F-box protein 17)
- MFF (mitochondrial fission factor)
- POU3F3 (POU class 3 homeobox 3)
- SRGAP2C (SLIT-ROBO Rho GTPase activating protein 2C)
- MXI1 (MAX interactor 1, dimerization protein)
- ASPA (aspartoacylase)
- HSPA12A (heat shock protein family A (Hsp70) member 12A)
- GPR156 (G protein-coupled receptor 156)
- AP1M1 (adaptor related protein complex 1 subunit mu 1)
- RTL8C (retrotransposon Gag like 8C)
- PCDHGA6 (protocadherin gamma subfamily A, 6)
- POGLUT1 (protein O-glucosyltransferase 1)
- ALPK2 (alpha kinase 2)
- ASCC1 (activating signal cointegrator 1 complex subunit 1)
- DSCAML1 (DS cell adhesion molecule like 1)
- SLITRK2 (SLIT and NTRK like family member 2)
- FJX1 (four-jointed box kinase 1)

Gene set: LINC00839
